Transcription factor: ZNF683 (zinc finger protein 683)
Species: Homo sapiens
Database: ChEA3 tissue library, adipose
Content: genes co-expressed with the factor in samples of this tissue

Co-expressed genes (300):
RUFY4, ESPNP, HTR1A, IFNL3, RP11-147B8.4, GPR55, POM121L3P, DNAJB8, LRFN2, CYP2A7P1, IGFL1, LL0XNC01-16G2.1, RP11-798K23.3, RP11-24M17.5, KLK3, KRTAP10-9, C19orf84, CYP2F1, LHFPL4, PRR21, TTC16, GOLGA6D, ZIC3, SPATA31B1P, C3P1,
CYP2A13, GFY, C16orf96, AC023491.2, KLK6, TAS1R2, MFRP, U82671.8, NUTM1, RP11-404K5.2, ACTL11P, LRTM2, RP11-216N14.5, ALG3P1, SPN, HM190170.1, TMEM91, OR7E129P, RTP5, AC069513.1, TIGIT, HRH3, RP11-989E6.11, FOXG1, HSPB9,
TNFRSF13B, PHOX2B, GZMH, IL2RB, PNMA5, REXO1L6P, CT476828.21, CT476828.5, FOXP3, CD3E, CD3D, OR2AT2P, KLRK1, RSPH6A, IGFN1, SPATA31D3, CPNE6, CUX2, UBASH3A, MYADML, AC018865.5, LCK, MPIG6B, CT476828.20, MAP4K1,
KRTAP10-10, OTOG, CTSW, MUC6, GPA33, CARMIL2, RP11-1023L17.2, RP11-848G14.5, LCN9, MAGEC3, MAGEA4, CD2, RP11-98J23.1, GARIN6, NKG7, DNM1P31, TRBC2, TTC9B, OR7E145P, ABCD1P2, KLK4, PRR36, TBX21, HTR3C, TRAV19,
FCRL6, DUOXA1, GRM4, DDX11L16, TRAV12-3, CARMIL3, CABP2, CACNA1F, SIRPG, CD5, TRAV13-1, CCL5, THEMIS, SDR42E2, CX3CR1, KRT16P3, SH2D1A, KLK2, RP11-823P9.3, VAX1, ITK, TRAT1, KCNC1, U82695.5, TRBV5-1,
CFAP99, CAPN12, AMHR2, CD247, SPATA31E1, DISP3, FGD5P1, TRAV29DV5, TRAV26-1, GPR179, TRDV1, PLAC8, LTA, OPTC, ZDHHC22, TRAC, USP17L11, KLK15, TRBC1, RP11-104H15.12, OR10H5, DNM1P34, LAG3, NLRC3, CD40LG,
KLRC2, TRAV13-2, SPATA31E2P, TRGV10, TRBV29-1, CD8A, TBC1D3P2, SLAMF6, KRTAP10-11, RCVRN, MUC4, GOLGA6L22, TMEM156, TRBV20-1, NAT16, LY9, NEUROG1, RTL4, LILRP1, BPIFB3, LY6G6E, GNLY, TRBV19, RP11-1379J22.7, RASGEF1A,
PNCK, KLRC4, TRAV12-2, DMBX1, SLC23A1, KIR3DL2, GPR174, SLC22A8, AC105339.1, TRAV8-2, ZC3H12D, EMX1, RHOH, KRTAP10-2, PRF1, PLK5, PRSS33, ZAP70, SACK1C, EIF4E1B, SLC6A10P, SLC6A7, USP17L13, RP11-797H7.1, C13orf42,
PALM3, APOC2, KIR2DS1, RP11-424E7.3, NCAN, GOLGA6L2, ITGAL, OR14J1, TRAV2, FOXI2, KCNJ9, MUC3A, IL2RG, MDS2, USP17L23, B3GALT5, GJB4, DDX11L1, KCND1, KEL, MUCL3, RP3-407E4.3, AC009299.4, ITGB7, ASIC4,
TTBK1, RP1L1, CICP11, TULP1, BCL11B, RP11-277P12.6, ICOS, TRBV2, CIMIP5, GZMA, TRAF3IP3, SPATA31E3P, GZMB, TRBV9, TRAV23DV6, ATP1A3, NXPH1, TRBV12-3, HAP1, ZFHX2, TRAV9-2, TRAV4, KRT3, SLC6A3, SLC12A3,
ANKRD55, TRBV7-2, ONECUT3, TBX6, CRTAM, PRKCQ, MUC2, CATSPERG, TMEM179, JPH4, CAPN13, ASGR2, CLEC2D, ZAN, LEF1, TMEM235, MTCO3P43, ONECUT1, TCF7, TBC1D21, SLA2, TRBV15, TRAV38-1, OR7G2, SPDYE14,
SPANXN2, SSX13P, GPR26, AC006427.2, SLC22A7, REXO1L1P, NIBAN3, IL7R, CYP8B1, CD8B, CD48, FCRL2, PLA2G2F, GOLGA8UP, TRAV12-1, RINL, KIR2DL1, PAX2, MUC12, PROCA1, ZBP1, ABC13-47488600E17.1, HMGB1P39, HOPX, IKZF1
